# PMC8767007-Table 1.XLSX-DOWN CVD-GSE42955

Organism: Homo sapiens
Source: Enrichr library Rummagene signatures
Set type: gene sets mined from supplementary tables of open-access papers
Resource: https://rummagene.com/

Labelled down (200):
A2M, AASS, ABAT, ABCB1, ABCG1, ACKR4, ADH1A, ADH1B, ADH1C, AMER1, APOBEC2, APOL1, APOL2, APOL6, ARL4A, ART3, ASB11, ASB12, ATP1B3, B4GALNT3, B4GALT6, BATF2, BCL3, BCL6, BMPR1B,
C1R, C3, C7, CA14, CACNA1C, CADM2, CALCRL, CASQ1, CCL8, CCNG1, CCR1, CD109, CD14, CD274, CD68, CDH13, CEBPD, CEMIP2, CIART, CILK1, CIRBP, CKAP2, CRIM1, CRLS1, CSF1,
CTNND2, CXCL10, CXCL11, CYB5A, CYBB, CYSLTR1, CYSLTR2, DEDD, DEPP1, DRAM1, DTX3L, E2F8, EEIG2, EI24, ELOVL2, ELOVL7, ETS2, F13A1, FADS1, FAM13B, FCER1G, FCGR2A, FCGR3A, FCGR3B, FERMT3,
FGF18, FHIP1A, GALNT17, GBP1, GBP2, GBP3, GFPT2, GSTM4, HEY2, HGF, HLA-DMA, ICAM1, IDO1, IFI30, IFI44L, IFIT2, IFIT3, IFITM1, IFITM3, IGSF6, IL33, IL6, ILRUN, IRF1, IRX3,
JCHAIN, KBTBD12, KCNJ5, KIAA0040, KLHL41, KY, L3MBTL4, LAPTM5, LNPK, LPCAT4, LRRC10, LYN, MAP1A, MCTP1, MID1IP1, MNDA, MSR1, MTHFD2, MX1, MX2, NEB, NFKBIZ, NIPA2, NLGN1, NR1D2,
NRIP1, OSMR, PAK1, PARP14, PARP9, PCGF6, PEBP4, PER3, PHACTR1, PITPNM2, PLA1A, PLEKHA7, PLSCR1, POF1B, POPDC3, PPM1K, PRICKLE1, PSMB9, PTDSS1, PTP4A3, PYHIN1, QRFPR, RAB29, RARRES1, RASGRP1,
RBM3, RCN1, RDH10, RELN, RIPK2, RPL13, RRAD, RSAD2, SAMD9L, SECTM1, SELE, SEMA4B, SERPINA3, SERPINB1, SERPING1, SLC1A4, SLC41A1, SLC71A2, SLCO1C1, SLCO2A1, SLCO5A1, SNRPB, SP110, STAT1, STAT3,
STRADB, SV2B, TAP1, TAP2, TBX5, TFPI, TGFBR2, TGFBR3, TLR3, TLR4, TMEM176A, TMEM245, TNFAIP6, TNFSF10, TRAPPC3, TRDN, TRIM8, TSPYL2, UBE2J1, UGCG, VAT1L, VCAM1, WARS1, ZFX, ZNF711

Study: PMC8767007, GSE42955
